microRNA set: GO0008253 5 nucleotidase activity
Species: Mus musculus
Database: miEAA, miRWalk GO mature

microRNAs (1):
- mmu-miR-181a-5p
